Set: grm8
Species: Homo sapiens
Database: Harmonizome dataset GeneRIF Biological Term Annotations
Description: glutamate receptor, metabotropic 8. L-glutamate is the major excitatory neurotransmitter in the central nervous system and activates both ionotropic and metabotropic glutamate receptors. Glutamatergic neurotransmission is involved in most aspects of normal brain function and can be perturbed in many neuropathologic conditions. The metabotropic glutamate receptors are a family of G protein-coupled receptors, that have been divided into 3 groups on the basis of sequence homology, putative signal transduction mechanisms, and pharmacologic properties. Group I includes GRM1 and GRM5 and these receptors have been shown to activate phospholipase C. Group II includes GRM2 and GRM3 while Group III includes GRM4, GRM6, GRM7 and GRM8. Group II and III receptors are linked to the inhibition of the cyclic AMP cascade but differ in their agonist selectivities. Alternatively spliced transcript variants encoding different isoforms have been described for this gene. [provided by RefSeq, Jul 2008] (NCBI Entrez Gene Database, 2918)
Set type: biological term
Association: gene-biological term associations from literature-supported statements describing functions of genes
Measurement: association by literature curation

Genes (4):
CMIP, DCLK1, GRM8, PTPRD
